Organism: Mus musculus
Source: MSigDB 2026.2.Mm, GO biological process

Members (8):
Slc19a2, Slc19a3, Slc22a1, Slc22a2, Slc25a19, Slc44a4, Slc47a1, Slc47a2

Gene list: GOBP_THIAMINE_TRANSMEMBRANE_TRANSPORT
thiamine transmembrane transport
Exact source: GO:0071934
